interleukin-15-mediated signaling pathway
Homo sapiens, Harmonizome dataset GO Biological Process Annotations 2023

A series of molecular signals initiated by the binding of interleukin-15 to a receptor on the surface of a cell, and ending with regulation of a downstream cellular process, e.g. transcription. (Gene Ontology, GO_0035723)

Link: http://amigo.geneontology.org/amigo/term/GO_0035723
Set type: biological process
Association: gene-biological process associations from curated gene annotations
Measurement: association by literature curation

Genes (11):
JAK3, IL2RB, IL15RA, MFAP3, STAT5A, PLCB1, IL2RG, CD4, IL15, STAT3, JAK1
